Organism: Homo sapiens
Source: Enrichr library Rummagene signatures
Set type: gene sets mined from supplementary tables of open-access papers
Resource: https://rummagene.com/

Labelled down (277):
RNASE6, GPATCH2L, UAP1L1, SLC4A5, TNFRSF21, DCLK1, SP100, FNTB, IL10RA, ZNF708, DTX3L, PIK3AP1, LILRB2, H6PD, CTSC, ZNF726, LAIR2, RGS3, MS4A6E, UCP2, ABCA6, NIBAN1, SLC9A9, SHMT2, IRF8,
LILRB1, LILRA1, APOC2, NADK, IFNGR1, ABCG1, PTBP1, NGFR, LILRA3, WDR73, LAPTM5, LBR, MICA, SYNGR2, TMEM140, ZNF592, KCNMB4, PLA2G7, RNF130, FGR, CTSZ, TLE4, ABHD12, AMPD3, MOB1A,
ZNF490, STMN4, PTPRH, HOXD3, ATF4, SORT1, HLA-DRB3, TMBIM4, SIGLECL1, SASH3, RAB8A, ATG7, HLA-DRB5, MS4A7, PYHIN1, SYNE3, ZNF732, C1QB, LHFPL2, RRBP1, MRPS9, PSME2, IFIT2, PDGFA, VSIG4,
DOCK8, NCKAP5, PDIA4, APOL6, TMC6, TNFSF13B, SH3BP4, ISG15, SIGLEC1, IRF9, ITGAL, TOMM40, RNF213, PARVG, PSMB8, TMEM273, XAF1, NMI, RUNX1, MS4A4A, PARP9, AGO2, RPS6KA1, PTAFR, RTP4,
LPAR5, SLAMF8, MICB, RPL12, PRUNE2, MTHFD2, DDIT3, ZNF716, TRIM69, FRMD8P1, CD86, PTGER4, CXCL16, MCUB, CORO1C, ZBTB20, CD300A, ARMCX6, AP3S2, SAMSN1, TJAP1, TMEM52B, TXLNA, DIP2C, LIMS1,
ZNF117, ZNF728, FCER1G, MS4A4E, MX2, DNM3, CLN8, LILRB5, S100A11, C3AR1, GBP1, LILRA4, EPSTI1, B3GNT5, SCIN, IFI30, MNDA, PRKACB, LYN, VAMP8, DOK3, LILRA2, FRMD8, PLXND1, SERPINB1,
CD74, NAIP, GBP2, TLR7, SIAH1, MAPKAPK2, CD53, RAC2, GNG7, MS4A14, ZC3HAV1, PPP1R14A, SPSB1, OASL, GLIPR2, LMNA, CTSS, ZNF710, C1QC, SLC44A1, PTGS1, HMOX1, MMP2, B4GALT1, HAVCR2,
SIGLEC24P, ROMO1, APOC1, MAN2A1, HLA-DRB1, GPX1, SEL1L, THBS2, CTSB, FNTA, SERPINA1, SNX20, LAIR1, CAPN3, SERPINA3, SF1, PAG1, ATP6V0E1, HTATIP2, NPC2, SSH2, CNDP1, ARHGAP22, TNFRSF1A, TICAM2,
TLDC2, WDR37, TNFRSF1B, ARHGDIB, RUBCNL, CHURC1-FNTB, SEMA3B, RPL29, BOK, LILRA6, IFIH1, CYP27A1, BTK, B2M, ZNF595, MAFB, AP1S2, FSCN1, ITGAX, TPP1, CNPPD1, LGALS3BP, TFEC, TYROBP, GALNT15,
CLEC7A, HLA-DMA, TCF3, EEF1D, CSF2RB, RABGAP1L, GBP3, PTPN6, ZNF488, PARP12, CRTC3, FCGR2A, HLA-DRB4, B3GAT3, C1QA, MX1, CCNY, NLRC5, PMP2, ALOX5AP, NUPR1, GSPT1, SOAT1, SP110, VAT1,
FAM111A, SAMD9L, MS4A6A, MMP19, SLC35D2, ZNF718, SLC7A7, IL12RB1, ALOX5, CCR1, ZNF90, ST18, PARP14, SFXN3, PRCD, BHLHE41, GM2A, LY96, TAP1, JMJD6, CASP1, ITGAM, CD300LF, MAP2K3, SLA,
LRP2, CALR

Gene set: PMC3164642-ppat.1002213.s008.xls-DOWN ART-Unnamed 3
Study: PMC3164642
